Organism: Xenopus tropicalis
Source: Gene Ontology annotations
Aspect: molecular function
Evidence codes: IBA biological aspect of ancestor; IEA electronic annotation; ISS sequence or structural similarity

Genes annotated directly (8):
- cwc15 (CWC15 spliceosome-associated protein): enables, ISS; IBA
- patl2 (protein associated with topoisomerase II homolog 2): enables, ISS; IBA
- snrpg (small nuclear ribonucleoprotein polypeptide G): enables, IEA | contributes to, IBA
- ramac (RNA guanine-7 methyltransferase activating subunit): enables, IEA; ISS; IBA
- lsm2 (LSM2 homolog, U6 small nuclear RNA and mRNA degradation associated): enables, IEA | contributes to, IBA
- lsm5 (LSM5 homolog, U6 small nuclear RNA and mRNA degradation associated): enables, IEA | contributes to, IBA
- eif3d (eukaryotic translation initiation factor 3 subunit D): enables, ISS; IEA
- khdc4 (KH domain containing 4, pre-mRNA splicing factor): enables, IEA; ISS; IBA

Genes annotated directly: enables, IEA (399):
trub1, rbm45, serbp1, ago1, LOC116410477, rbm39, rnaseh2a, LOC116407952, XB5957862, tdrkh, cherp, LOC101730673, dimt1, znf638, rbms1, pcbp1, rnpc3, eif4e3, pabpc1l, tnrc6a, rpl26l1, srsf5, rps15, helz2, pan3,
eif3a, srsf1, LOC116409443, lsm7, ppargc1b, pum3, LOC116410487, parp14.5, srsf7, cstf2, LOC116408205, zrsr2, mtrex, akap1, pabpc1, pcbp3, ankhd1, zcrb1, pus1, rbm44, hnrnpa1, rbfox1, dus2, alyref, rbm38,
samd4b, LOC116411056, papolg, LOC100498620, eif3g, ssb, paip1, skic2, mex3a, lsm11, eif4g3, ago4, mrm3, LOC116408363, pkr3, eif2d, LOC100490809, rnps1, piwil3, adarb2, msi1, hnrnpm, bicc1, dnajc17, srsf12,
rbm12b.3, srsf4, ddx51, LOC100491668, stau1, adad2, LOC116406954, auh, rbm17, larp4, acin1, LOC108645355, rbpms2, srsf5a, cpsf7, casc3, rbm20, rps2, pkr2, pabpc4, snrpd3, ppil4, rbmx, zc3h4, LOC116407615,
LOC100487921, krr1, eif4g2, srsf6, tarbp1, LOC100144954, tep1, snrpe, nova2, znf106, aimp1, lsm12, atxn2, fxr1, LOC116410520, nucleolin, LOC116410870, LOC100490752, LOC101734110, ttc31, mrps5, tra2a, ago2, cpsf6, pus3,
ppie, setd1a, larp6l, LOC116411112, ctif, edc3, piwil2, cirbp, prpf8, khdrbs3, pum2, ddx24, eif4e2, ascc1, dkc1, cpeb1, trmt2a, srp68, rpusd1, rbm11, rbfox3, rbm15, eif3b, naa38, eif3c,
celf1, ubr5, rpusd3, fubp1, rbpms, rbm24, rbmx2, parp14.4, slirp, trmt1l, rps4x, enox1, ddx21, nip7, pprc1, pus7l, strbp, LOC100498266, upf2, LOC100498023, rbm6, thumpd3, nanos3, pus7, nelfe,
hnrnpl, rbm42, LOC116409444, LOC101732841, imp3, prkra, rbms3, rbm28, snrpa, lrrc47, piwil4, dis3l2, ptbp3, tfb2m, g3bp2, mthfsd, nova1, ppargc1a, syncrip, rdm1, farsb, ncbp2, snrnp35, eif2s1, eif1ax,
piwil1, mrpl24, trub2, dis3, rbm23, spen, elavl2, eral1, LOC108645259, snrpd2, LOC100488231, rbm19, XB5920187, rbm7, LOC116411055, hdlbp, batf2, ddx43, setd1b, rbms2, celf2, rpusd4, dcp2, larp4b, parp14.3,
puf60, dnd1, nsun7, u2af1, a1cf, esrp1, synj2, srsf2, stau2, LOC116407934, rbm43, sfswap, ddx10, dis3l, atxn1, trnt1, elavl1, hnrnpa0, nhp2, LOC116407978, msi2, LOC116409445, khnyn, khdrbs2, celf4,
g3bp1, cnot4, LOC101733112, ddx54, LOC105945919, rbm8a, dgcr8, lsm1, eif4e, eif1ad, tra2b, pno1, LOC101734304, cnp, zc3h6, LOC116411521, yars2, drosha, rc3h1, nop2, lsm14b, armh1, celf5, endou, LOC100495147,
hnrnpk, pcbp2, ddx31, ythdf3, mex3b, nsun3, ago3, eif2ak2, alkbh8, LOC101730948, sf1, echdc2, rnaset2, LOC100488592, khdrbs1, smn1, cpeb4, marf1, rbm46, rbm47, cpsf4, hbp1, snrpb2, srsf9, parp10,
rbm15b, lsm8, rbm22, hnrnpa2b1, ythdc1, nsun6, thumpd2, nufip1, mif4gd, tnrc6c, samd4a, pusl1, pabpn1l, hnrnpr, gpbp1l1, LOC116407845, ythdf2, nop58, slbp, nanos1, eif5a2, mcts1, eif4e1b, eif4h, larp6,
rps18, qki, sf3b6, LOC100490872, celf3, ddx55, endoul2, cpsf4l, rbm25, srsf3, cdkn2aip, ptbp2, poldip3, MGC89871, snd1, adad1, ilf3, ptbp1, adar, rbfox2, rps9, LOC108645586, kdm1a, trnau1ap, pop4,
srsf10, trmt1, LOC116406494, LOC101730707, u2af2, rps3, eif3k, ncbp1, lsm10, elavl4, cpeb2, LOC116407075, tarbp2, LOC105945805, parp14.2, LOC116410896, khsrp, sltm, gpbp1, elavl3, snrpb, rpusd2, fubp3, ighmbp2, igf2bp3,
atxn2l, mex3d, ankrd17, adarb1, ddx18, ddx1, hnrnpll, XB5727634, lsm4, dazap1, mex3c, LOC116408366, lrpprc, pnpt1, rexo5, hnrnpa3, myef2, frx1l, papola, eif4g1, ythdf1, exosc1, nsun5, pum1

Genes annotated directly: enables, IEA; IBA (95):
nono, rpl14, mrpl2, hnrnpab, upf1, LOC116407705, larp1b, zbp1, XB5854344, mov10, dicer1, thumpd1, srek1, nol8, LOC100490733, raver2, rbm18, nop9, c1d, snrpf, xpo5, nufip2, exosc2, raver1, hnrnph1,
fbl, habp4, lsm3, tia1, hnrnpd, sf3b4, srsf11, hnrnph3, rpl7a, rbm27, ewsr1, ro60, parn, rbm33, snrpd1, dhx9, scaf4, rbm4b, pcid2, rpl10a, tdrd10, smndc1, grsf1, tardbp, rpl8,
sf3a3, exosc3, son, rbm5, larp7, cwc22, atxn1l, ralyl, rbm34, fus, sugp2, taf15, sf3a1, rpl19, larp1, ythdc2, nxf1, rpl7l1, u2surp, sfpq, lsm6, raly, nom1, rbm12b, cpsf2,
rbm12, rbm14, eif4b, tsn, hnrnpu, rpl7, sugp1, rbm12b.2, hnrnpdl, XB5951253, naf1, wdr75, rpl30, pspc1, matr3, hnrnpc, htatsf1, nifk, scaf8, tial1

Genes annotated directly: enables, IEA; ISS (7):
snrnp70 adat1 lsm14a cpeb3 dazl fmr1 pabpn1

Genes annotated directly: enables, ISS (5):
endoul, lin28a, pou5f3.3, rnmt, shfl

Genes annotated directly: enables, IBA (98):
abt1, aicda, api5, apobec2, bms1, brix1, caprin1, cpsf3, dars1, dhx15, dhx16, dhx29, dhx32, dhx34, dhx35, dhx37, dhx38, dhx40, dhx57, dhx8, dna2, dqx1, eif1, eif1b, eif3i,
esf1, exd3, exosc4, exosc5, exosc6, gpatch1, gtpbp4, hars1, hars2, helz, hnrnpul1, hnrnpul2, ifit1b, ifit5, ifit5 (provisional), LOC100486481, LOC100486598, LOC100486954, LOC100487106, LOC100495408, LOC100498473, LOC101735168, LOC116408872, mbnl1, mbnl2,
mbnl3, mrps9, mtres1, nelfcd, nfatc1, npm1, npm2, npm3, nup98, pdcd11, pes1, prpf40a, prpf40b, rae1, rbm26, rpl11, rpl13, rpl22, rpl22l1, rpl3, rpl3l, rpl4, rpl6, rpp25, rpp25l,
rps10, rps16, rtraf, sec63, setx, snu13, srrm1, strap, surf6, tbrg4, tdrd9, tsnax, wbp4, xpo5.2, xrn1, xrn2, zc3h10, zcchc17, zcchc7, zcchc8, zgrf1, znfx1, znfx1.2

Further genes annotated to more specific terms (233):
aco1, actr8, angel1, angel2, aptx, aqr, arb2a, arc, arglu1, blvrb, bysl, carhsp1, cars1, cavin1, cdc40, cluh, cnbp, coil, cryz, cstf3, ctu1, ctu2, cuta, cyfip1, dalrd3,
dcp1a, dcp1b, dcps, ddx17, ddx19b, ddx20, ddx23, ddx25, ddx39a, ddx39b, ddx3x, ddx4, ddx41, ddx42, ddx46, ddx5, ddx59, ddx6, dhx30, dhx33, dhx36, dhx58, ears2, eftud2, eif2a,
eif2s2, eif2s3, eif4a1, eif4a2, eif4a3, eif4enif1, elp1, elp5, emg1, endov, etf1, exosc10, exosc7, exosc8, exosc9, fam172b, fars2, farsa, fyttd1, gar1, gemin5, hexim1, iars1, iars2, ifih1,
ilf2, imp4, ireb2, kars1, lactb2, lin28b, LOC100487104, LOC100488585, LOC100490531, LOC100491871, LOC100493745, LOC100496477, LOC100496989, LOC100497901, LOC100497952, LOC100498107, LOC101733645, LOC108645362, LOC108647437, LOC108648340, LOC116406508, LOC116408633, LOC116408634, LOC116410384, luc7l,
luc7l2, luc7l3, mcrs1, mepce, mettl1, mettl14, mrpl1, mrpl11, mrpl12, mrpl13, mrpl16, mrpl18, mrpl20, mrpl44, mrps18a, mrps18c, mrps6, mrps7, n4bp1, nanos2, ncbp3, ncoa4, nemf, nol12, nop10,
nop53, nop56, nsun2, nudt16, nudt21, onecut2, pcf11, pop5, pop7, ppan, ppp1r8, prkrip1, prpf31, prpf39, prpf39.2, prpf4, pstk, ptcd1, ptcd3, rigi, rpf1, rpf2, rpl12, rpl13a, rpl23,
rpl23a, rpl24, rpl5, rpl9, rplp0, rpp14, rpp38, rps26, rps5, rrp9, sars1, sars2, satpa, sco2, sde2, secisbp2, secisbp2l, sepsecs, sf3b1, sf3b3, sidt1, sidt2, slc4a1ap, slu7, smg5,
smg6, smg7, snip1, snrpa1, snrpc, spout1, srbd1, srp14, srp19, srp54, srp72, srp9, srrm2, srrm3, supt5h, tbl3, tdrd7, tert, thoc2, thoc5, tlr3, toe1, trim71, trmt10a, trmt10b,
trmt10c, trmt11, trmt9b, tyw5, unk, upf3b, utp23, utp25, utp6, wdr3, XB5726464, xpot, yars1, yrdc, yrdcl, zar1, zar1l, zar1l2, zc3h11a, zc3h12a, zc3h12b, zc3h12c, zc3h14, zc3h7a, zc3h7b,
zfp36, zfp36l1, zfp36l2, zfp36l2l, zfp36l2l.2, zfr, znf346, znf608

GO term: RNA binding
Binding to an RNA molecule or a portion thereof.
Identifier: GO:0003723
Parent terms: is a nucleic acid binding
Child terms with annotated genes: tRNA binding (43); RNA cap binding (14); G-quadruplex RNA binding (4); double-stranded RNA binding (32); single-stranded RNA binding (34); mRNA binding (239); 7S RNA binding (6); snRNA binding (22); rRNA binding (30); snoRNA binding (21); ribonuclease P RNA binding (5); RNA stem-loop binding (3); pre-mRNA binding (14); regulatory RNA binding (17); telomerase RNA binding (6); primary miRNA binding (2); pre-miRNA binding (1); histone pre-mRNA DCP binding (1)
